biotin-responsive basal ganglia disease
Homo sapiens, Harmonizome dataset DISEASES Text-mining Gene-Disease Association Evidence Scores

OMIM mapping confirmed by DO. [SN]. (Human Disease Ontology, DOID_0050659)

Set type: disease
Association: gene-disease associations from automated text-mining of biomedical literature
Measurement: association by text-mining

Genes (9):
SLC19A3 SLC5A6 SLC19A1 SLC19A2 SLC46A1 FOLR2 FOLR1 BTD GCH1
